# Pendred syndrome

Organism: Homo sapiens
Source: Orphanet rare diseases and associated genes

A syndromic genetic deafness clinically variable characterized by bilateral sensorineural hearing loss and euthyroid goiter.

Associated genes (3):
- FOXI1 (forkhead box I1): disease-causing germline mutation(s), PMID:20301640
- KCNJ10 (potassium inwardly rectifying channel subfamily J member 10): disease-causing germline mutation(s), PMID:20301640
- SLC26A4 (solute carrier family 26 member 4): disease-causing germline mutation(s), PMID:20301640

Identifier: ORPHA:705
Parent terms: is a Rare syndromic genetic deafness; is a Syndromic hypothyroidism
